GO term: heparin proteoglycan catabolic process
Species: Rattus norvegicus
Database: Gene Ontology annotations
Description: The chemical reactions and pathways resulting in the breakdown of heparin proteoglycans, which consist of a core protein linked to a heparin glycosaminoglycan. The heparin chain is composed of the repeating disaccharide unit beta-(1,4)-N-acetyl-D-glucosamine-alpha-(1,4)-hexuronic acid, the former being either sulfated or deacetylated on its amino group as well as sulfated on one of its hydroxyl groups and the latter being a mixture of sulfated and nonsulfated D-glucuronic and L-iduronic acids. Heparin is similar to heparan sulfate but it contains more N-sulfate and O-sulfate groups.
Identifier: GO:0030211
Synonyms: heparin breakdown; heparin catabolism; heparin degradation
Parent terms: is a proteoglycan catabolic process; is a heparin proteoglycan metabolic process
Aspect: biological process
Evidence codes: IEA electronic annotation; ISO sequence orthology

Genes annotated directly (1):
- Idua (alpha-L-iduronidase): acts upstream of or within, ISO | involved in, IEA
